Organism: Homo sapiens
Source: Gene Ontology annotations
Aspect: biological process
Evidence codes: IDA direct assay; IEA electronic annotation; IMP mutant phenotype; ISS sequence or structural similarity

Genes annotated directly (6):
- AKT1S1 (AKT1 substrate 1): involved in, IDA PMID:17386266
- UCN (urocortin): involved in, IEA
- PTEN (phosphatase and tensin homolog): involved in, ISS PMID:21411674
- CAV3 (caveolin 3): involved in, IMP PMID:12847114
- DEPTOR (DEP domain containing MTOR interacting protein): involved in, IMP PMID:19446321
- RHOA (ras homolog family member A): involved in, IMP PMID:8625410

GO term: negative regulation of cell size
Any process that reduces cell size.
Identifier: GO:0045792
Synonyms: down regulation of cell size; down-regulation of cell size; downregulation of cell size
Parent terms: is a regulation of cell size
